microRNA set: aminobutyraldehyde dehydrogenase activity (GO:0019145)
Species: Homo sapiens
Database: miEAA, GO Annotations indirect mature

microRNAs (74):
hsa-miR-34a-5p, hsa-miR-92a-3p, hsa-miR-4703-3p, hsa-miR-124-3p, hsa-miR-128-3p, hsa-miR-140-5p, hsa-miR-4793-3p, hsa-miR-5192, hsa-miR-410-5p, hsa-miR-185-5p, hsa-miR-17-5p, hsa-miR-4534, hsa-miR-181c-5p, hsa-miR-1250-3p, hsa-miR-3614-5p, hsa-miR-802, hsa-miR-155-5p, hsa-miR-181b-5p, hsa-miR-30e-3p, hsa-miR-323b-5p, hsa-miR-1252-5p, hsa-miR-20b-3p, hsa-miR-192-5p, hsa-miR-494-5p, hsa-miR-1321,
hsa-miR-100-5p, hsa-miR-8082, hsa-miR-5703, hsa-miR-215-5p, hsa-miR-4756-5p, hsa-miR-582-3p, hsa-miR-4276, hsa-miR-20b-5p, hsa-miR-4275, hsa-miR-3134, hsa-miR-4516, hsa-miR-30d-3p, hsa-miR-93-5p, hsa-miR-497-5p, hsa-miR-4519, hsa-miR-181d-5p, hsa-miR-30a-3p, hsa-miR-1255b-2-3p, hsa-miR-194-3p, hsa-miR-4325, hsa-miR-181a-5p, hsa-miR-3928-3p, hsa-miR-4531, hsa-miR-6816-3p, hsa-miR-8060,
hsa-miR-27a-3p, hsa-miR-5000-5p, hsa-miR-8075, hsa-miR-6716-5p, hsa-miR-4434, hsa-miR-4644, hsa-miR-6830-5p, hsa-miR-6770-5p, hsa-miR-4306, hsa-miR-890, hsa-miR-4662a-3p, hsa-miR-4690-5p, hsa-miR-106b-5p, hsa-miR-1283, hsa-miR-561-5p, hsa-miR-8070, hsa-miR-5190, hsa-miR-4739, hsa-miR-711, hsa-miR-20a-5p, hsa-miR-6760-5p, hsa-miR-519d-3p, hsa-miR-3162-5p, hsa-miR-135a-3p
